GO term: cytolytic granule
Species: Gallus gallus
Database: Gene Ontology annotations
Description: A specialized secretory lysosome that is present in cells with cytolytic capability such as cytotoxic T lymphocytes and natural killer cells. Cytolytic granules mediate the storage and regulated excretion of lytic molecules for killing of target cells.
Identifier: GO:0044194
Parent terms: is a lysosome
Child terms with annotated genes: cytolytic granule membrane (1)
Aspect: cellular component
Evidence codes: IBA biological aspect of ancestor; IDA direct assay; IEA electronic annotation

Genes annotated directly (4):
- ART1F (ADP-ribosyltransferase 1F): located in, IDA PMID:9010772; IEA
- ART1E (ADP-ribosyltransferase 1E): located in, IDA PMID:9010772; IEA
- LECT2 (leukocyte cell derived chemotaxin 2): located in, IDA PMID:9010772
- GNLY (granulysin): colocalizes with, IBA

Genes annotated directly: located in, IEA (9):
ART1C, ART1B, ART4, ART1, LAMP1, GZMA, ART1A, ART1D, TIAL1
